microRNA set: enhancer sequence-specific DNA binding
Species: Mus musculus
Database: miEAA, miRPathDB GO Molecular function mature

microRNAs (2):
mmu-miR-713, mmu-let-7a-5p
